Disease: autosomal dominant nonsyndromic hearing loss 36
Species: Homo sapiens
Database: GenCC gene-disease validity submissions
Identifier: MONDO:0011708

Genes (1):
- TMC1 (transmembrane channel like 1): moderate (autosomal dominant, Ambry Genetics); strong (autosomal dominant, Labcorp Genetics (formerly Invitae)) PMID:11850618 PMID:11850623; strong (autosomal dominant, PanelApp Australia) PMID:11850618 PMID:11850623
